Gaucher disease type III
Homo sapiens, GenCC gene-disease validity submissions

Identifier: MONDO:0009267

Genes (1):
- GBA1 (glucosylceramidase beta 1): strong (autosomal recessive, Genomics England PanelApp); supportive (autosomal recessive, Orphanet) PMID:20301446
